Compound: niflumic acid
Species: Homo sapiens
Database: DrugCentral

Targets (9):
- CLCNKA (chloride voltage-gated channel Ka): activator; pEC50 5; ion channel
- CLCNKB (chloride voltage-gated channel Kb): activator; pEC50 5; ion channel
- DHODH (dihydroorotate dehydrogenase (quinone)): pIC50 4.77; enzyme
- GPR35 (G protein-coupled receptor 35): pKi 5.44; gpcr
- KCNT2 (potassium sodium-activated channel subfamily T member 2): activator; pEC50 8.68; ion channel
- PTGS1 (prostaglandin-endoperoxide synthase 1): pIC50 5.973; enzyme
- PTGS2 (prostaglandin-endoperoxide synthase 2): pIC50 6.037; enzyme
- TEAD4 (TEA domain transcription factor 4): pKd 4.55; transcription factor
- TTR (transthyretin): pKd 6.59; secreted
